# cortisol biosynthetic process

Organism: Gallus gallus
Source: Gene Ontology annotations
Aspect: biological process
Evidence codes: IEA electronic annotation

The chemical reactions and pathways resulting in the formation of cortisol, the steroid hormone 11-beta-17,21-trihydroxypregn-4-ene-3,20-dione. Cortisol is synthesized from cholesterol in the adrenal gland and controls carbohydrate, fat and protein metabolism and has anti-inflammatory properties.

Genes annotated directly (3):
- CACNA1H (calcium voltage-gated channel subunit alpha1 H): involved in, IEA
- CYP17A1 (cytochrome P450 family 17 subfamily A member 1): involved in, IEA
- CYP21A1 (cytochrome P450 family 21 subfamily A member 2): involved in, IEA

Identifier: GO:0034651
Synonyms: cortisol biosynthesis; cortisol formation; cortisol synthesis
Parent terms: is a glucocorticoid biosynthetic process; is a primary alcohol biosynthetic process; is a cortisol metabolic process; is a ketone biosynthetic process; is a olefinic compound biosynthetic process; is a tertiary alcohol biosynthetic process
